Leukemia, Lymphoid
Homo sapiens, Comparative Toxicogenomics Database

Identifier: MESH:D007945

Marker or mechanism genes (8):
- IPCEF1 (interaction protein for cytohesin exchange factors 1): PMID 24292274
- AICDA (activation induced cytidine deaminase): PMID 23589568
- KMT2A (lysine methyltransferase 2A): PMID 17463288
- TERT (telomerase reverse transcriptase): PMID 24292274
- POT1 (protection of telomeres 1): PMID 23502782, 24292274
- MECOM (MDS1 and EVI1 complex locus): PMID 23770046
- LYL1 (LYL1 basic helix-loop-helix family member): PMID 3162254
- CLPTM1L (CLPTM1 like): PMID 24292274
